GO term: establishment of mitotic spindle orientation
Species: Canis lupus familiaris
Database: Gene Ontology annotations
Description: A cell cycle process that sets the alignment of mitotic spindle relative to other cellular structures.
Identifier: GO:0000132
Synonyms: establishment of spindle orientation involved in mitotic cell cycle; mitotic spindle orientation; orienting of mitotic spindle
Parent terms: is a establishment of mitotic spindle localization; is a establishment of spindle orientation
Aspect: biological process
Evidence codes: IBA biological aspect of ancestor; IEA electronic annotation; IMP mutant phenotype; ISS sequence or structural similarity

Genes annotated directly (3):
- PKHD1 (PKHD1 ciliary IPT domain containing fibrocystin/polyductin): involved in, IEA; ISS
- INPPL1 (inositol polyphosphate phosphatase like 1): involved in, IMP PMID:27926875
- CCDC66 (coiled-coil domain containing 66): involved in, IEA; ISS

Genes annotated directly: involved in, IEA (16):
- A0A8I3P4P5
- A0A8I3P647
- ANKFN1 (ankyrin repeat and fibronectin type III domain containing 1)
- ARHGEF2 (Rho/Rac guanine nucleotide exchange factor 2)
- CENPA (centromere protein A)
- GJA1 (gap junction protein alpha 1)
- GPSM1 (G protein signaling modulator 1)
- HDAC3 (histone deacetylase 3)
- HTT (huntingtin)
- INSC (INSC spindle orientation adaptor protein)
- MISP (mitotic spindle positioning)
- NDC80 (NDC80 kinetochore complex component)
- NDE1 (nudE neurodevelopment protein 1)
- PAFAH1B1 (platelet activating factor acetylhydrolase 1b regulatory subunit 1)
- SAPCD2 (suppressor APC domain containing 2)
- ZW10 (zw10 kinetochore protein)

Genes annotated directly: involved in, IBA; IEA (8):
- NUMA1 (nuclear mitotic apparatus protein 1)
- NSFL1C (NSFL1 cofactor)
- DCTN1 (dynactin subunit 1)
- SPDL1 (spindle apparatus coiled-coil protein 1)
- CDK5RAP2 (CDK5 regulatory subunit associated protein 2)
- UBXN2B (UBX domain protein 2B)
- NDEL1 (nudE neurodevelopment protein 1 like 1)
- GPSM2 (G protein signaling modulator 2)
